hyperlipidemia
Homo sapiens, Harmonizome dataset GWASdb SNP-Phenotype Associations

An elevated lipid concentration in the blood. (Human Phenotype Ontology, HP_0003077)

Link: http://jjwanglab.org/gwasdb/gwasdb2/gwasdb2/go_trait/HP:0003077
Set type: phenotype
Association: gene-phenotype associations by manual GWAS curation
Measurement: genetic association by data aggregation from genome-wide association and other genetic association studies

Genes (7):
- GCKR (glucokinase regulator)
- SLC35D4 (solute carrier family 35 member D4)
- TBL2 (transducin beta like 2)
- HAVCR1 (hepatitis A virus cellular receptor 1)
- BAZ1B (bromodomain adjacent to zinc finger domain 1B)
- FAN1 (FANCD2 and FANCI associated nuclease 1)
- PHYHIP (phytanoyl-CoA 2-hydroxylase interacting protein)
